Hypoplasia of the midbrain
Homo sapiens, Human Phenotype Ontology gene annotations

A developmental defect characterized by underdevelopment of the mesencephalon.

Identifier: HP:0034259
Synonyms: Hypoplasia of the mesencephalon; Hypoplastic mesencephalon
Parent terms: is a Aplasia/Hypoplasia of the midbrain

Genes with this phenotype in their diseases (1):
- BRF1 (BRF1 general transcription factor IIIB subunit): cerebellar-facial-dental syndrome (OMIM:616202, 2/6)
